Disease: muscular dystrophy-dystroglycanopathy type B6
Species: Caenorhabditis elegans
Database: Alliance of Genome Resources disease annotations
Description: A congenital muscular dystrophy characterized by autosomal recessive inheritance of muscular dystrophy with mental retardation and structural brain abnormalities that has material basis in homozygous or compound heterozygous mutation in the LARGE gene on chromosome 22q12.
Identifier: DOID:0110637
Synonyms: congenital muscular dystrophy-dystroglycanopathy with impaired intellectual development, type B6; congenital muscular dystrophy-dystroglycanopathy with mental retardation, type B6; congenital muscular dystrophy, LARGE-related; congenital muscular dystrophy, type 1D; MDC1D; MDDGB6
Parent terms: is a autosomal recessive disease; is a muscular dystrophy-dystroglycanopathy type B; is a intellectual disability
Evidence codes: IEA electronic annotation

Associated genes (1):
- lge-1 (Glycosyltransferase-like protein LARGE): implicated via orthology, IEA based on LARGE1 (Hsa), Large1 (Mmu)
